# Fallopian Tube Neoplasms

Organism: Homo sapiens
Source: Harmonizome dataset HuGE Navigator Gene-Phenotype Associations
Set type: phenotype
Association: gene-phenotype associations by automated GWAS curation
Measurement: genetic association by text-mining

Genes (19):
BRIP1, BARD1, BRCA2, NBN, MRE11, TP53, ATM, ABRAXAS1, RAD51D, CHEK1, PALB2, CHEK2, CAPG, MTHFR, MTRR, MTR, MDM2, RAD51C, BRCA1
